Progenitor cells, Pancreas
Homo sapiens, singleCellBase

Subtypes: Exocrine progenitors; Pancreatic progenitor
Papers: Targeting the cytoskeleton to direct pancreatic differentiation of Human pluripotent stem cells
Tissue: Pancreas

Markers, PMID 32094658 (2):
- PRSS1 (serine protease 1)
- KRT7 (keratin 7)

Markers, PMID 32094658 (3):
PDX1 NKX6-1 SOX9
